# fused molars

Organism: Mus musculus
Source: Mouse Genome Informatics, Mammalian Phenotype annotations of single-gene genotypes

union of two adjacent molar teeth in the maxilla and/or mandible

Genes whose perturbation gives this phenotype (2):
- Sp6 (trans-acting transcription factor 6): Sp6<tm1.1Ibmm>/Sp6<tm1.1Ibmm> PMID:18297738
- Sostdc1 (sclerostin domain containing 1): Sostdc1<tm1Myan>/Sostdc1<tm1Myan> PMID:16341262; Sostdc1<tm1Nit>/Sostdc1<tm1Nit> PMID:16179481

Identifier: MP:0030473
Synonyms: fusion of molar teeth; joined molars
Parent terms: is a abnormal molar morphology; is a fused teeth
